GO term: smooth septate junction assembly
Species: Drosophila melanogaster
Database: Gene Ontology annotations
Description: The assembly of a smooth septate junction, a septate junction that lacks the regular arrays of electron-dense septae found in pleated septate junctions.
Identifier: GO:0090528
Parent terms: is a septate junction assembly
Aspect: biological process
Evidence codes: IMP mutant phenotype

Genes annotated directly (3):
- hoka (hoka): involved in, IMP PMID:33589496
- mesh (mesh): involved in, IMP PMID:22854041
- Tsp2A (Tetraspanin 2A): involved in, IMP PMID:26848177
